# Horsepox virus HSPV077 (Vaccinia virus I7 processing peptidase)

Organism: Homo sapiens
Source: Enrichr library Virus-Host PPI P-HIPSTer 2020
Set type: human proteins that interact, or are predicted to interact, with a virus or viral protein
Resource: http://phipster.org/

Genes (53):
RAD23A, BAG6, TARS1, SRC, IQUB, APP, UBD, LILRB2, HSPA5, PFAS, STAT3, SUMO2, ISG15, YWHAE, ATM, UBC, OASL, YWHAH, TMUB2, TRIB3, ELAVL1, BRCA1, YWHAZ, RPS27A, EZR,
STAT1, CSNK2A1, CD8A, SFN, BAG3, MSN, GRB2, YWHAB, UBFD1, SUMO1, ARHGEF4, ZFAND4, EP300, EPB41, GSK3B, TRIM28, SQSTM1, FN1, YWHAG, RAD23B, UBB, UBA52, YWHAQ, VCAM1, SUMO3,
NEDD8, CDK2, UBQLN2
